Organism: Homo sapiens
Source: Harmonizome dataset GO Biological Process Annotations 2025
Set type: biological process
Association: gene-biological process associations from curated gene annotations
Measurement: association by literature curation

Genes (12):
- SGPP1 (sphingosine-1-phosphate phosphatase 1)
- NANOS3 (nanos C2HC-type zinc finger 3)
- DEGS2 (delta 4-desaturase, sphingolipid 2)
- PLPP2 (phospholipid phosphatase 2)
- PLPP1 (phospholipid phosphatase 1)
- PRKG2 (protein kinase cGMP-dependent 2)
- SPHK2 (sphingosine kinase 2)
- ASAH2 (N-acylsphingosine amidohydrolase 2)
- SPHK1 (sphingosine kinase 1)
- PLPP3 (phospholipid phosphatase 3)
- SGPP2 (sphingosine-1-phosphate phosphatase 2)
- NAAA (N-acylethanolamine acid amidase)

Set: diol metabolic process
The chemical reactions and pathways involving a diol, a compound that contains two hydroxy groups, generally assumed to be, but not necessarily, alcoholic. (Gene Ontology, GO_0034311)
Link: http://amigo.geneontology.org/amigo/term/GO:0034311
